Organism: Homo sapiens
Source: ChEA3 tissue library, brain
Content: genes co-expressed with the factor in samples of this tissue

Co-expressed genes (300):
ELAVL2 MTRNR2L6 RBP1 GSK3B GFRA1 NREP INA DPYSL3 DPYSL5 DRD2 NCAM1 STMN2 KIDINS220 ZSWIM6 CRACD XPR1 CRMP1 FNBP1L HOXB3 KIF21B PLXNA4 ONECUT2 CEP170 CHRNA4 AFDN
PLCXD2 SESTD1 BACH2 DCX ZMIZ1 GPC2 MAPK8 KLHL1 VANGL2 ANKRD50 HOXB5 SCN3A ROBO2 CD24 PTPRS LRRN1 MAP6 TH PANK3 GLRA2 NEO1 MEIS2 GNG2 DCC TANC2
KIAA1549 CLASP1 EBF3 SLC44A5 SLC6A3 TTC3 XKR4 ROBO1 IGSF3 SLC18A2 RBFOX2 REEP1 TUBB3 TET2 DCHS1 VAT1 HOXA1 RP3-403A15.5 KIF26A EIF4G2 NDNF NSG1 DUSP4 PGM2L1 SKAP2
DOCK7 ZNF697 GTF2I SV2C WDR86 ZNF462 DDC CACNA1H ZSWIM5 HCN4 CASK EN1 PEG10 RET NTSR1 EFNA2 TUBB2B PLPPR3 SBK1 PHF21B PTPRO KDM1A ADGRL2 DLG5 ZNF445
SMPD3 ZNF532 ARID1A PLXNA1 SLIT2 CELSR3 SLC38A1 ATAT1 ZNF608 MLLT11 GREB1L KANK4 TMEM178B KCNJ6 P2RX3 SBF2 DENND5B NSD3 AFAP1 KDM3B LRRC55 PRRC2B AFF4 CTNND1 ASXL3
ST8SIA2 GALNTL6 PDZD8 TTC28 CACNG4 TNKS GSE1 CNR1 TMEM255A ZFTA KDM5B ACVR2B IGLON5 ELAVL4 KDM6B PBRM1 CUX2 HOXB1 MYT1 DDX17 EBF1 FRMD4A FGF13 MAGED4B PKIA
PIK3R3 NELL1 YLPM1 EP300 UBR4 PBX3 HOXD3 NKAIN1 OCRL PGAP1 SCRT2 ALDH1A1 NOVA2 BASP1 KIF26B PRKAR2B PLPPR1 USP9X HS3ST5 KLHL13 ISLR2 GPR50 ZNF385D FBN3 CCL5
CERS6 MMP15 DICER1 RERE SDK1 CLCN5 NF1 RPRM TAOK1 KAT6A PPIP5K2 DYNC1H1 TRIO TRPC5 TUBB LHX4 SYT4 ZNF609 ZKSCAN1 IRGQ RUFY3 PCDH17 HOXB9 EIF4EBP2 FAT4
MAML3 SCG2 KIF1B TMEM35A SLC5A7 LRCH2 TET3 ACACA MIB1 MAGED4 TRIM67 WSB1 CHD4 TP53BP1 MN1 CELF3 NLGN4X CHD8 TNRC6B IGF1R NYAP2 MSI2 TRIM24 ABI2 RGMB
MARCHF4 DBN1 MAP4K4 CAMSAP1 ISL1 BEND4 NOVA1 SMARCA4 MYEF2 CSRNP3 EPB41L4A RNF152 EPB41 RUNX1T1 SULF2 HUWE1 RAB3C CXXC4 ALMS1 AUTS2 PCDHA4 TMEFF1 CEMIP2 G3BP2 SRGAP3
ANOS1 RFX7 SEMA3C PHOX2B SMARCC1 GOLGA6L7 NAV1 PLXNA3 PCDHB2 CAMSAP3 PPM1E PAK3 GREB1 RPL31P53 FIGNL2 RP11-404K5.2 FRY MED13 TRO DNAJB5 FSD1L NAV2 LMX1B SLC10A4 KIF21A
BAZ2B MTRNR2L8 TUBA1A RNF150 TMED8 ACSL4 SIAH3 LARP1 PCDHA2 MTND4P12 HOXC4 TCF20 SLC39A6 ADGRL3 DACT1 GFPT1 ANKRD17 ZKSCAN8 IREB2 RP11-350D17.3 MEIS1 XKR7 GDAP1L1 SEPTIN3 PIK3C2B

Transcription factor: PBX1 (PBX homeobox 1)
